Organism: Homo sapiens
Source: Rat Genome Database disease ontology annotations
Evidence codes: EXP inferred from experiment; IAGP association of genotype and phenotype; ISO sequence orthology; ISS sequence or structural similarity

Genes annotated directly (23):
- CPT2 (carnitine palmitoyltransferase 2): IAGP from ClinVar PMID:25741868
- CYP17A1 (cytochrome P450 family 17 subfamily A member 1): EXP from CTD PMID:12970278
- CYP19A1 (cytochrome P450 family 19 subfamily A member 1): EXP from CTD PMID:12970278
- EIF2S3 (eukaryotic translation initiation factor 2 subunit gamma): IAGP from ClinVar PMID:25741868
- FOXA2 (forkhead box A2): IAGP from ClinVar PMID:25741868
- GLI3 (GLI family zinc finger 3): IAGP from ClinVar
- GNAI2 (G protein subunit alpha i2): IAGP from ClinVar PMID:35101336
- GNRHR (gonadotropin releasing hormone receptor): IAGP from ClinVar PMID:10022417; IAGP from ClinVar PMID:10999776
- HESX1 (HESX homeobox 1): IAGP from ClinVar PMID:11748154; IAGP from ClinVar PMID:19093031; ISS from MouseDO
- KCNQ1 (potassium voltage-gated channel subfamily Q member 1): IAGP from ClinVar PMID:25741868
- LHX3 (LIM homeobox 3): ISS from MouseDO
- MAGEL2 (MAGE family member L2): IAGP from ClinVar; IAGP from ClinVar PMID:25473036
- MTHFR (methylenetetrahydrofolate reductase): IAGP PMID:21107737
- POU1F1 (POU class 1 homeobox 1): IAGP from ClinVar PMID:15928241
- PRL (prolactin): EXP from CTD PMID:1304515
- PROP1 (PROP paired-like homeobox 1): IAGP from ClinVar PMID:10599689; IAGP from ClinVar PMID:19128366; IAGP PMID:9768691; 1 more
- ROBO1 (roundabout guidance receptor 1): IAGP from ClinVar PMID:25741868
- RYR1 (ryanodine receptor 1): IAGP from ClinVar PMID:25741868
- SH3BP2 (SH3 domain binding protein 2): IAGP from ClinVar PMID:28492532
- SMPD3 (sphingomyelin phosphodiesterase 3): ISS from MouseDO
- SOX3 (SRY-box transcription factor 3): ISO PMID:14981518
- TBC1D32 (TBC1 domain family member 32): IAGP from ClinVar PMID:20159594
- TUBB2B (tubulin beta 2B class IIb): IAGP from ClinVar PMID:18414213

Further genes annotated to more specific terms (33):
DNA2, ZNF711, PTPN11, UBE2A, IARS2, CYFIP1, RNPC3, GH-LCR, TBX19, BRCA2, OTX2, SPAG17, LHX4, HPCA, GHRH, PKD2, TMEM67, GHSR, BTK, POMT2, MSH6, CEP290, GLI2, HID1, LAMA1,
GHRHR, TG, GH1, IGFALS, LARP7, GHR, CTNNB1, EP300

Disease: hypopituitarism
A pituitary gland disease characterized by the decreased secretion of one or more of the eight hormones normally produced by the pituitary gland.
Identifier: DOID:9406
Synonyms: adenohypophyseal hyposecretion; anterior pituitary hyposecretion syndrome; pituitary hormone deficiency; pituitary hypofunction; pituitary insufficiency
Parent terms: is a pituitary gland disease
Child terms with annotated genes: isolated growth hormone deficiency (21); developmental and epileptic encephalopathy 105 (1); adrenocorticotropic hormone deficiency (2); Culler-Jones syndrome (1); holoprosencephaly 9 (5); Schaaf-Yang syndrome (2); RHYNS Syndrome (1); combined pituitary hormone deficiency (15)
